cytotoxic T-lymphocyte
Homo sapiens, Harmonizome dataset ProteomicsDB Cell Type and Tissue Protein Expression Profiles

Subset of T-lymphocytes (mostly CD8+) responsible for lysing target cells and for killing virus-infected cells. (BRENDA Tissue and Enzyme Source Ontology, BTO_0000289)

Set type: cell type or tissue
Association: protein-cell type or tissue associations by differential expression of protein across tissues and cell types
Measurement: protein expression by mass spectrometry

High expression (133):
CAPZA1 OSTF1 VTI1B SEPTIN6 MYH9 ACTR3 PDCD4 CYRIB WDR1 ARPC2 ARHGEF1 ARPC5L LDHB HMGB1 SAMHD1 PRCP ACTR2 GNAI2 PAXX DNM2 ARPC4-TTLL3 TPM3 PPP1R8 STAT3 MACROH2A1
YWHAZ TMSB4X PSME1 CAP1 PPIL3 CAPZB TAF15 STAT1 STK38 APRT ANXA6 SLTM CGGBP1 RHOG YWHAB PPP4R2 NCK1 TRIR ESYT1 CRLF3 ARPC5 HMGB2 EFHD2 SERPINB1 LMNB2
YY1 SYNE2 VCPIP1 CHMP4A PPIA GSTK1 TBL1XR1 RIC8A HNRNPH2 ANXA1 LMNB1 CCAR2 USP5 LOC102724023 HP1BP3 H4C16 CORO7-PAM16 BCL2L13 MAVS MAP2K3 PGM2 CWF19L1 VPS28 ARPC3 SMARCD2
CAPNS1 RAB11B SH3BP1 DLST ESYT2 TRIP4 ITSN2 RAB8A ARPC1B SNRPB2 HNRNPC EHD1 CFL1 NFKB1 CTBP1 PANK4 PDCD10 KIF2A METTL3 CHMP1A WDR5 INTS7 SART1 OXSR1 ACTR1B
SDHA ATP5MK NELFB CNN2 ACTB UGGT1 PTBP3 DBNL NAE1 STK10 BRCC3 DHX8 APEX1 LASP1 GATAD2B PDP1 IQGAP1 SPAG7 NUP62 PPWD1 ADD1 ABRACL MDH1 OSGEP TWF2
VIM GNA13 TOR1AIP1 TLN1 PCMT1 HDDC2 HNRNPUL1 NHERF1

Low expression (141):
ACACA MGST1 CALU RAB5C HMBS CORO1B CLIC4 PLOD1 TFRC ATOX1 CD59 MRPS6 P4HA1 COX17 DBI HSPB1 CTNNA1 CTTN PSMB6 CRK PLOD3 EMC4 PYCR2 MTHFD1L PDIA5
ADI1 NMD3 ARPC1A SPTLC1 PKN2 HDLBP SYNJ2BP NPTN RTN3 ANKRD17 ACSL3 POFUT1 RHEB ODR4 VAV2 SLC1A5 PRKCI DYNLRB1 ASPH RCN1 RPS27A TUBB6 TBCE DCTD NCAPD2
FAM3C ACOX1 PSPH SCRN1 UAP1 PSAP COA6 PFKM L2HGDH PTRH2 COMT MYO1C TST NHLRC2 IDI1 SQSTM1 NSDHL MAPK15 STX12 AAR2 PFN2 HSP90AB2P TM9SF2 CYFIP1 SRP19
SLC25A10 ATP6V1F TXNDC5 UGDH VAPB UBE2H PLXNB2 ARL1 ELOC FSCN1 MCFD2 NAMPT PFDN6 NPEPPS MRPS10 SKP1 PLCB3 DUSP3 TBL2 NUFIP2 ACLY TPM2 HCCS ANKRD28 PGRMC1
RDX EPHX1 LIMA1 FABP5 INF2 TELO2 RETSAT PTMS DLD WDR77 CNPY2 PHGDH TPM1 PFDN1 CUX1 SEC24D PABPC4 DSTN RRM1 ATP1B1 JUP MRPS35 SPG21 FASN LRPAP1
EXOC5 PGD CASK SEL1L VKORC1L1 ADISSP HSPA13 GCSH DNAAF5 COLGALT1 HMGB3 SCARB2 CNOT12 ALDH4A1 POLD1 PPIF
